Organism: Arabidopsis thaliana
Source: Gene Ontology annotations
Aspect: cellular component
Evidence codes: IBA biological aspect of ancestor

Genes annotated directly (3):
- ftsh10 (FTSH protease 10): part of, IBA
- FTSH12 (FTSH protease 12): part of, IBA
- ftsh3 (FTSH protease 3): part of, IBA

GO term: m-AAA complex
Protease complex of the mitochondrial inner membrane that is involved in mitochondrial protein turnover and in processing of proteins imported into mitochondria.
Identifier: GO:0005745
Parent terms: is a inner mitochondrial membrane protein complex; is a peptidase complex
